[ALA31,AIB32]NPY (PIG)
Homo sapiens, DGIdb

Targets (4):
- NPY1R (neuropeptide Y receptor Y1): agonist; GuideToPharmacology
- NPY5R (neuropeptide Y receptor Y5): agonist; GuideToPharmacology
- NPY2R (neuropeptide Y receptor Y2): agonist; GuideToPharmacology
- NPY4R (neuropeptide Y receptor Y4): agonist; GuideToPharmacology
